dental fluorosis
Danio rerio, Alliance of Genome Resources disease annotations

A tooth disease characterized by enamel discoloration resulting from excess fluoride ingestion during tooth formation.

Identifier: DOID:13711
Synonyms: Dental Fluoroses; intrinsic enamel discolouration of fluorosis; Mottled Enamel; Mottled Enamels; mottled teeth; mottling of enamel
Parent terms: is a tooth disease
Evidence codes: IEA electronic annotation; TAS traceable author statement

Associated genes (4):
- clcn3 (Cl-/H+ antiporter 3): implicated, TAS PMID:42509776
- dnm1l (dynamin 1L): marker via orthology, IEA based on Dnm1l (Rno)
- mfn1a (mitofusin 1a): marker via orthology, IEA based on Mfn1 (Rno)
- mfn1b (mitofusin 1b): marker via orthology, IEA based on Mfn1 (Rno)
